Organism: Homo sapiens
Source: Harmonizome dataset DisGeNET Gene-Disease Associations
Set type: disease
Association: gene-disease associations curated from genetic association studies
Measurement: genetic association by data aggregation from genome-wide association and other genetic association studies

Genes (9):
BMP4, EYA1, FOXC1, FOXC2, FOXE3, PAX6, PITX2, PLXNA2, PTPN11

Gene list: Congenital Anomaly Of Anterior Segment Of Eye
Link: https://www.disgenet.org/browser/0/1/0/C4048228
